Organism: Homo sapiens
Source: Harmonizome dataset CORUM Protein Complexes
Set type: protein complex
Association: protein-protein complex associations from curated complexes
Measurement: association by literature curation

Genes (34):
MED28, MED23, CCNC, MED20, MED21, MED26, MED29, MED15, MED25, MED27, THRAP3, MED12, MED18, MED7, MED6, MED31, MED22, MED17, MED13L, MED8, MED16, CDK8, MED13, MED9, MED24,
OPA1, MED10, MED19, MED1, CDK19, MED11, MED4, MED30, MED14

Set: Mediator complex
A protein complex that interacts with the carboxy-terminal domain of the largest subunit of RNA polymerase II and plays an active role in transducing the signal from a transcription factor to the transcriptional machinery. The mediator complex is required for activation of transcription of most protein-coding genes, but can also act as a transcriptional corepressor. The Saccharomyces complex contains several identifiable subcomplexes: a head domain comprising Srb2, -4, and -5, Med6, -8, and -11, and Rox3 proteins; a middle domain comprising Med1, -4, and -7, Nut1 and -2, Cse2, Rgr1, Soh1, and Srb7 proteins; a tail consisting of Gal11p, Med2p, Pgd1p, and Sin4p; and a regulatory subcomplex comprising Ssn2, -3, and -8, and Srb8 proteins. Metazoan mediator complexes have similar modular structures and include homologs of yeast Srb and Med proteins. (Gene Ontology, GO_0016592)
Link: http://mips.helmholtz-muenchen.de/genre/proj/corum/complexdetails.html?id=230
